Organism: Homo sapiens
Source: miEAA, GO Annotations indirect mature

microRNAs (586):
hsa-miR-6870-5p, hsa-miR-7853-5p, hsa-let-7a-3p, hsa-miR-548l, hsa-miR-20b-5p, hsa-miR-92b-5p, hsa-miR-4423-3p, hsa-miR-187-5p, hsa-miR-4761-3p, hsa-miR-4717-3p, hsa-miR-19a-3p, hsa-miR-374c-5p, hsa-miR-597-3p, hsa-miR-5590-5p, hsa-miR-196a-5p, hsa-miR-3611, hsa-miR-921, hsa-miR-5683, hsa-miR-3614-3p, hsa-miR-4745-5p, hsa-miR-495-5p, hsa-miR-3945, hsa-miR-106b-5p, hsa-miR-8057, hsa-miR-6734-3p,
hsa-miR-22-3p, hsa-miR-4781-5p, hsa-miR-192-3p, hsa-miR-5703, hsa-miR-6086, hsa-miR-195-5p, hsa-miR-548av-3p, hsa-miR-4481, hsa-miR-378b, hsa-miR-548s, hsa-miR-6721-5p, hsa-miR-211-5p, hsa-miR-374a-5p, hsa-miR-6785-5p, hsa-miR-346, hsa-miR-4695-3p, hsa-miR-1271-5p, hsa-miR-6821-3p, hsa-miR-125b-5p, hsa-miR-222-3p, hsa-miR-4324, hsa-miR-7850-5p, hsa-miR-4252, hsa-miR-593-5p, hsa-miR-4653-3p,
hsa-miR-208b-5p, hsa-miR-16-1-3p, hsa-miR-520a-3p, hsa-miR-30c-2-3p, hsa-miR-548n, hsa-miR-7844-5p, hsa-miR-17-3p, hsa-miR-2117, hsa-miR-1233-5p, hsa-miR-100-3p, hsa-miR-198, hsa-miR-2355-3p, hsa-miR-548an, hsa-miR-6776-5p, hsa-miR-625-5p, hsa-miR-516b-5p, hsa-miR-378a-3p, hsa-miR-130a-3p, hsa-miR-5689, hsa-miR-329-5p, hsa-miR-382-5p, hsa-miR-4698, hsa-miR-3163, hsa-miR-4728-5p, hsa-miR-620,
hsa-miR-149-5p, hsa-miR-137-3p, hsa-miR-4659a-3p, hsa-miR-548v, hsa-miR-6505-3p, hsa-miR-4753-3p, hsa-miR-3944-5p, hsa-miR-4531, hsa-miR-516b-3p, hsa-miR-6792-3p, hsa-miR-548az-3p, hsa-miR-5100, hsa-miR-6792-5p, hsa-miR-517b-3p, hsa-miR-513a-5p, hsa-miR-4685-5p, hsa-miR-27b-3p, hsa-miR-6836-3p, hsa-miR-148b-5p, hsa-miR-3157-5p, hsa-miR-1207-5p, hsa-miR-6852-3p, hsa-miR-4441, hsa-miR-676-5p, hsa-miR-3652,
hsa-miR-4322, hsa-miR-1245b-3p, hsa-miR-588, hsa-miR-4323, hsa-miR-655-3p, hsa-miR-3928-5p, hsa-miR-548g-3p, hsa-miR-182-5p, hsa-miR-4524b-3p, hsa-miR-646, hsa-miR-4782-5p, hsa-miR-106a-5p, hsa-miR-378d, hsa-miR-200c-3p, hsa-miR-1270, hsa-miR-466, hsa-miR-3943, hsa-miR-7162-5p, hsa-miR-7160-5p, hsa-miR-4270, hsa-miR-302a-3p, hsa-miR-339-5p, hsa-miR-9500, hsa-miR-581, hsa-miR-4793-3p,
hsa-miR-423-3p, hsa-miR-586, hsa-miR-3613-3p, hsa-let-7c-3p, hsa-miR-4768-5p, hsa-miR-6853-3p, hsa-miR-6736-5p, hsa-miR-4530, hsa-miR-562, hsa-let-7f-2-3p, hsa-miR-33a-3p, hsa-miR-144-3p, hsa-miR-766-3p, hsa-miR-34a-3p, hsa-miR-302b-3p, hsa-miR-4680-5p, hsa-miR-526b-3p, hsa-miR-3174, hsa-miR-3187-3p, hsa-miR-122-5p, hsa-miR-302a-5p, hsa-miR-6508-5p, hsa-miR-96-5p, hsa-miR-5692b, hsa-miR-516a-3p,
hsa-miR-4472, hsa-miR-642a-3p, hsa-miR-29a-3p, hsa-miR-181b-5p, hsa-miR-4760-3p, hsa-miR-6742-3p, hsa-miR-6793-3p, hsa-miR-29b-3p, hsa-miR-4660, hsa-miR-4796-3p, hsa-miR-7976, hsa-miR-129-5p, hsa-miR-4719, hsa-miR-496, hsa-miR-301a-3p, hsa-miR-3668, hsa-miR-10b-5p, hsa-miR-181d-5p, hsa-miR-4691-5p, hsa-miR-6799-3p, hsa-miR-564, hsa-miR-142-5p, hsa-miR-6800-3p, hsa-miR-324-3p, hsa-miR-345-3p,
hsa-miR-5197-5p, hsa-miR-142-3p, hsa-miR-214-3p, hsa-miR-329-3p, hsa-miR-4635, hsa-miR-670-5p, hsa-miR-30b-5p, hsa-miR-27a-3p, hsa-miR-6736-3p, hsa-miR-5582-5p, hsa-miR-4720-3p, hsa-miR-4663, hsa-miR-4716-5p, hsa-miR-561-3p, hsa-miR-4659b-3p, hsa-miR-8063, hsa-miR-376a-5p, hsa-miR-708-3p, hsa-miR-302c-3p, hsa-miR-196a-3p, hsa-miR-4709-3p, hsa-miR-6504-3p, hsa-let-7d-5p, hsa-miR-558, hsa-miR-1299,
hsa-miR-127-5p, hsa-miR-4646-3p, hsa-miR-4764-5p, hsa-miR-4752, hsa-miR-9-3p, hsa-miR-6791-3p, hsa-miR-4732-3p, hsa-miR-6875-3p, hsa-miR-6806-3p, hsa-miR-3662, hsa-miR-1913, hsa-miR-4704-3p, hsa-miR-138-5p, hsa-miR-191-3p, hsa-miR-125b-1-3p, hsa-miR-4433a-3p, hsa-miR-372-3p, hsa-miR-32-5p, hsa-miR-3135b, hsa-let-7b-3p, hsa-miR-498-5p, hsa-miR-6126, hsa-miR-3910, hsa-miR-7847-3p, hsa-miR-3686,
hsa-miR-584-3p, hsa-miR-6073, hsa-miR-6512-3p, hsa-miR-1275, hsa-miR-520b-3p, hsa-miR-30d-5p, hsa-miR-204-5p, hsa-miR-660-3p, hsa-miR-377-3p, hsa-miR-7-5p, hsa-miR-3622a-5p, hsa-miR-101-3p, hsa-miR-6887-3p, hsa-miR-186-5p, hsa-miR-367-3p, hsa-miR-4638-3p, hsa-miR-221-3p, hsa-miR-6807-5p, hsa-miR-6790-3p, hsa-miR-6756-3p, hsa-miR-499a-5p, hsa-miR-548ae-3p, hsa-miR-2355-5p, hsa-miR-193b-5p, hsa-miR-5692c,
hsa-miR-4460, hsa-miR-6732-3p, hsa-miR-18a-5p, hsa-miR-548aq-3p, hsa-miR-4256, hsa-miR-4693-5p, hsa-miR-6754-5p, hsa-miR-4762-3p, hsa-miR-92b-3p, hsa-miR-603, hsa-miR-145-3p, hsa-miR-1266-5p, hsa-miR-570-3p, hsa-miR-1179, hsa-miR-138-2-3p, hsa-miR-5011-5p, hsa-miR-1227-3p, hsa-miR-517c-3p, hsa-miR-6787-3p, hsa-miR-7159-5p, hsa-miR-4525, hsa-miR-615-3p, hsa-miR-6809-3p, hsa-miR-5010-5p, hsa-miR-5006-3p,
hsa-miR-4755-5p, hsa-miR-501-5p, hsa-miR-1185-2-3p, hsa-miR-618, hsa-miR-103a-2-5p, hsa-miR-20a-5p, hsa-miR-5094, hsa-miR-4676-3p, hsa-miR-3161, hsa-miR-3941, hsa-miR-19b-3p, hsa-miR-216a-3p, hsa-miR-219b-3p, hsa-miR-7848-3p, hsa-miR-520d-3p, hsa-miR-605-3p, hsa-miR-6829-3p, hsa-miR-125b-2-3p, hsa-miR-92a-3p, hsa-miR-634, hsa-miR-3120-3p, hsa-miR-6833-3p, hsa-miR-1-3p, hsa-miR-30a-3p, hsa-miR-30c-1-3p,
hsa-miR-6886-3p, hsa-miR-208b-3p, hsa-miR-149-3p, hsa-miR-423-5p, hsa-miR-378f, hsa-miR-4714-3p, hsa-miR-1263, hsa-miR-6849-3p, hsa-miR-5583-3p, hsa-miR-320e, hsa-miR-4739, hsa-miR-3681-3p, hsa-miR-1277-5p, hsa-miR-146b-3p, hsa-miR-17-5p, hsa-miR-3130-3p, hsa-miR-340-5p, hsa-miR-6888-5p, hsa-miR-1226-3p, hsa-miR-3192-3p, hsa-miR-623, hsa-miR-335-5p, hsa-miR-8061, hsa-miR-7113-3p, hsa-let-7a-5p,
hsa-miR-378c, hsa-miR-3133, hsa-miR-520d-5p, hsa-miR-21-5p, hsa-miR-30e-5p, hsa-miR-92a-2-5p, hsa-miR-3674, hsa-miR-105-5p, hsa-miR-6832-3p, hsa-miR-454-3p, hsa-miR-4265, hsa-miR-6134, hsa-miR-3140-3p, hsa-miR-6759-5p, hsa-miR-4652-3p, hsa-miR-2053, hsa-miR-3664-3p, hsa-miR-6752-3p, hsa-miR-5088-3p, hsa-miR-4317, hsa-miR-6720-5p, hsa-miR-4672, hsa-miR-6795-3p, hsa-miR-369-3p, hsa-miR-3666,
hsa-miR-671-5p, hsa-miR-4487, hsa-miR-548ah-5p, hsa-miR-569, hsa-miR-5186, hsa-miR-8085, hsa-miR-4760-5p, hsa-miR-18a-3p, hsa-miR-493-3p, hsa-miR-6798-5p, hsa-miR-5589-5p, hsa-miR-3175, hsa-miR-98-3p, hsa-miR-4424, hsa-miR-1228-3p, hsa-miR-548f-3p, hsa-miR-3185, hsa-miR-140-5p, hsa-miR-4518, hsa-miR-4683, hsa-miR-5580-3p, hsa-miR-6878-5p, hsa-miR-203b-5p, hsa-miR-6732-5p, hsa-miR-4297,
hsa-miR-6069, hsa-miR-4763-3p, hsa-miR-3154, hsa-miR-30a-5p, hsa-miR-4422, hsa-miR-3162-5p, hsa-miR-6769a-3p, hsa-miR-6833-5p, hsa-miR-6768-5p, hsa-miR-133a-5p, hsa-miR-7111-5p, hsa-miR-8064, hsa-miR-520e-3p, hsa-miR-4319, hsa-miR-363-3p, hsa-miR-4516, hsa-miR-183-5p, hsa-miR-4654, hsa-miR-1321, hsa-miR-4795-3p, hsa-miR-4668-5p, hsa-miR-4275, hsa-miR-2113, hsa-miR-488-3p, hsa-miR-548at-5p,
hsa-miR-548aj-3p, hsa-miR-7159-3p, hsa-miR-3667-3p, hsa-miR-4802-3p, hsa-miR-4665-5p, hsa-miR-378a-5p, hsa-miR-656-3p, hsa-miR-378e, hsa-miR-661, hsa-miR-4536-3p, hsa-miR-6077, hsa-miR-5700, hsa-miR-24-3p, hsa-miR-5581-5p, hsa-miR-6883-5p, hsa-miR-6778-5p, hsa-miR-3924, hsa-miR-3678-3p, hsa-miR-130b-3p, hsa-miR-7852-3p, hsa-miR-1262, hsa-miR-548x-3p, hsa-miR-504-3p, hsa-miR-577, hsa-miR-421,
hsa-miR-7158-3p, hsa-miR-4699-3p, hsa-miR-888-3p, hsa-miR-5007-3p, hsa-miR-578, hsa-miR-3977, hsa-miR-452-5p, hsa-miR-642b-3p, hsa-miR-377-5p, hsa-miR-6796-5p, hsa-miR-4756-5p, hsa-miR-4251, hsa-miR-30d-3p, hsa-miR-548e-3p, hsa-miR-599, hsa-miR-519d-3p, hsa-miR-4447, hsa-miR-6826-3p, hsa-miR-155-5p, hsa-miR-539-5p, hsa-miR-5587-5p, hsa-miR-517a-3p, hsa-miR-4517, hsa-miR-148a-3p, hsa-miR-301b-3p,
hsa-miR-3688-5p, hsa-miR-375-3p, hsa-miR-6749-3p, hsa-miR-181c-5p, hsa-miR-5582-3p, hsa-miR-590-3p, hsa-miR-4528, hsa-miR-4502, hsa-miR-504-5p, hsa-miR-582-5p, hsa-miR-874-3p, hsa-miR-1185-1-3p, hsa-miR-548a-3p, hsa-miR-29c-3p, hsa-miR-520c-3p, hsa-miR-5698, hsa-miR-126-5p, hsa-miR-429, hsa-miR-6131, hsa-miR-624-3p, hsa-miR-4433b-5p, hsa-miR-4277, hsa-miR-6730-3p, hsa-miR-181a-5p, hsa-miR-342-3p,
hsa-miR-378i, hsa-miR-1237-3p, hsa-miR-7113-5p, hsa-miR-26a-5p, hsa-miR-506-3p, hsa-miR-3074-5p, hsa-miR-10a-5p, hsa-miR-551b-5p, hsa-miR-6874-3p, hsa-miR-4284, hsa-miR-125a-5p, hsa-miR-374b-5p, hsa-miR-4781-3p, hsa-miR-335-3p, hsa-miR-5586-5p, hsa-miR-192-5p, hsa-miR-6083, hsa-miR-5590-3p, hsa-miR-4296, hsa-miR-3182, hsa-miR-6770-5p, hsa-miR-655-5p, hsa-miR-106a-3p, hsa-miR-7162-3p, hsa-miR-6835-3p,
hsa-miR-422a, hsa-miR-6788-5p, hsa-miR-8077, hsa-miR-2467-3p, hsa-miR-6718-5p, hsa-miR-4504, hsa-miR-5003-3p, hsa-miR-5692a, hsa-miR-4648, hsa-miR-4789-5p, hsa-miR-4446-5p, hsa-miR-124-3p, hsa-miR-4723-5p, hsa-miR-5010-3p, hsa-miR-548ar-3p, hsa-miR-5193, hsa-miR-5190, hsa-miR-544a, hsa-miR-3160-3p, hsa-miR-6837-5p, hsa-miR-5706, hsa-miR-4524a-3p, hsa-miR-6499-3p, hsa-miR-4755-3p, hsa-miR-378h,
hsa-miR-26b-5p, hsa-miR-4430, hsa-miR-3663-5p, hsa-miR-215-5p, hsa-miR-203b-3p, hsa-miR-6507-5p, hsa-miR-8067, hsa-miR-200b-3p, hsa-miR-6757-5p, hsa-miR-8485, hsa-miR-5589-3p, hsa-miR-505-3p, hsa-miR-3942-3p, hsa-miR-548c-3p, hsa-miR-4701-3p, hsa-miR-30e-3p, hsa-miR-25-3p, hsa-miR-190a-3p, hsa-miR-410-3p, hsa-miR-641, hsa-miR-6793-5p, hsa-miR-8070, hsa-miR-3909, hsa-miR-4690-5p, hsa-miR-4769-5p,
hsa-miR-3152-5p, hsa-miR-34a-5p, hsa-miR-524-5p, hsa-miR-4434, hsa-miR-4728-3p, hsa-miR-892c-3p, hsa-miR-3148, hsa-miR-1279, hsa-miR-98-5p, hsa-miR-4493, hsa-miR-6778-3p, hsa-miR-208a-3p, hsa-miR-4742-5p, hsa-miR-373-3p, hsa-miR-494-3p, hsa-miR-128-3p, hsa-miR-4435, hsa-miR-942-3p, hsa-miR-511-3p, hsa-miR-93-5p, hsa-miR-302e, hsa-miR-362-3p, hsa-let-7f-1-3p, hsa-miR-302d-3p, hsa-miR-4295,
hsa-miR-938, hsa-miR-30c-5p, hsa-miR-208a-5p, hsa-miR-9-5p, hsa-miR-6731-5p, hsa-miR-4778-5p, hsa-miR-3617-5p, hsa-miR-3609, hsa-miR-6868-3p, hsa-miR-3173-5p, hsa-miR-4282

microRNA set: cellular response to glucocorticoid stimulus (GO:0071385)
